Organism: Mus musculus
Source: miEAA, GO Annotations indirect mature

microRNAs (1):
mmu-miR-301b-3p

microRNA set: protein maturation by [2Fe-2S] cluster transfer (GO:0106034)
